# ZNF263 (zinc finger protein 263)

Organism: Homo sapiens
Source: ChEA3 tissue library, skin
Content: genes co-expressed with the factor in samples of this tissue

Co-expressed genes (300):
WBP1 NOP56 DDX39B SPPL2B AC139712.2 CH17-140K24.8 RACK1 CYP2D6 ART1 C19orf67 BRAT1 GGTLC1 SCRT2 SNHG32 TMEM25 ELOA3BP SLC32A1 RP11-701H24.9 CSPG4P13 RP11-637O19.3 GPRASP3P1 CA15P2 UBAP2 GGTLC3 EIF4BP3
MRPS17P9 OR2B2 APOA5 KRT8P35 PHKG1P2 AC020915.2 ADGRF3 GNL3 MAGED4 BNIP3P30 GGTLC2 RP11-356C4.6 OR52M1 REXO1L2P NOS2P2 MRGPRG VN2R10P OR51G2 AC136352.2 USP17L21 TRIM51HP USP17L19 NIPA2P5 USP17L12 FAM231A
RP11-393K19.1 OR2AG1 TAAR1 AC006499.4 BNIP3P36 NIPA2P1 RP11-451H23.2 OR6M3P OR1N2 RP11-69H14.9 RP13-395E19.2 NOS2P1 SCGB1D5P AP000435.3 RP11-735A19.2 OR5D14 PPP1R26P2 RP3-437C15.2 RP11-200A13.3 OR51A6P NTF6G FAM90A17 GS1-590J6.2 CICP2 OR6K2
OR2AJ1 CTD-2022H16.3 PCDHA14 RP11-339F13.2 TFAP2D SLC9B1P3 SOCS5P2 RP11-382B18.3 RP11-44K6.5 RP11-129H15.4 FCGR2A RP11-81M19.1 NLRP6 AC073135.3 COX7C AC009948.7 RP4-730D4.1 SOCS5P1 AGRP RP13-75G22.1 OR10T1P CICP9 OR5H15 PMM2P1 CDC37P1
LHFPL7 NDUFAF4P1 GPR148 GGT1 FEM1A OSBPL9P4 CCAR1 CTD-2319I12.10 PCDHB8 RP11-44F21.4 GRID2IP PRELID3BP6 GPR25 SLC22A7 AC005539.2 AC080125.1 RP11-284B18.3 GON4L RP5-981L23.2 ADGRB1 RP11-395L14.13 SPATA31E1 SBF1P1 UBAP2L RP11-173G21.1
RP11-527L4.9 RP11-616L12.4 USP17L15 SLC4A1 DYNC1I2P1 RP11-227D13.2 HMGB3P6 GGT3P CPNE6 GRK1 ABHD17AP4 SETP5 NOP58 KRT18P54 KRT18P29 GPBAR1 RP11-626K17.5 MRGPRE MROH3P RP11-373N24.2 RP11-757F18.3 C12orf57 TRIM43CP RP4-614C10.4 RP11-433C9.3
RBMX KHSRPP1 RPL7A VWA2 HTR3E RP4-592A1.2 DUSP8P1 RP4-809F18.1 GMCL1P2 TPBGL OR11I1P AC139103.1 RP11-147L13.7 ABHD17AP6 PRAMEF14 CIMIP2C DPEP1 KRT8P38 ZNF705A AL358852.1 RP11-73B2.6 PKDREJ CCNL1 ZNF541 GGTLC5P
RP11-214J9.1 RP5-875O13.6 RABGGTB RP11-76H14.2 TDRD5 HNRNPA1P10 CFAP251 RP11-248C1.3 CICP13 RP11-101B14.1 ADCY9 GADD45G USP17L22 POM121L6P ANP32BP1 CCNP HK2P1 USP17L20 CDC5L RP11-529J17.1 EGLN1P1 USP24P1 RP11-38O23.4 TMEM107 DNAJA1P1
HOXC5 FGG PAQR5 ZAN IQSEC3 SIRPAP1 PRPF6 RGS16 DOC2GP RP1-180M12.1 RP11-12M9.3 GCM2 EIF1P3 NOP53 ZNF209P SETP20 BLTP3A RP11-302K17.3 SSTR3 SPG7 DUX4 LDC1P RP11-530N7.2 ASPSCR1 PHF24
RP11-313I2.13 LRRN4 RP5-837M10.1 RPL32 OR2AG2 PRR22 RANBP1 FAAH KCNJ4 GABRR2 ADAMTS7P3 CTD-2272D18.2 RPL13 RP11-540D14.8 AOC2 ZNF75A RAB1C USP17L16P CCKBR MTATP8P2 HEPACAM KRT17P3 SCN10A LHFPL1 KIR2DL3
GUCY2D VDAC1P8 PROCA1 CROCCP4 NDUFV3 RPS8 PCDHB12 TUBB8P9 ZNF493 RPL17 RPL23A RP4-560B9.4 KDM4B ZMYM2 CDHR2 IFT140 ARK2C FBN3 LETM1P2 RP5-979D14.1 RPS10-NUDT3 DGKZP1 GABRD EPO GPR156
SCAND3 EEF1A1P6 ESPNP ZNF727 CD300A RPL3 CCDC61 HNRNPA1P43 ABCB11 ISX ZFP69B CTD-3214H19.4 RP11-758I14.2 NTSR2 TUBB8P4 RP11-314A15.2 MATN4 RASD1 KRT18P4 AC078899.3 PPP2R3B PHB2 ZNF646 FGF10 PCDHB5
